Organism: Sus scrofa
Source: miEAA, miRBase Seed family mature

microRNAs (1):
ssc-miR-149

microRNA set: CUGGCUC
